Organism: Caenorhabditis elegans
Source: WormEnrichr library Coexpression Predicted GO Biological Process 2018
Set type: genes predicted for the term from their co-expression with genes already linked to it

Genes (155):
abce-1, abcf-3, acl-8, agef-1, ahcy-1, algn-8, alp-1, app-1, atad-3, bckd-1B, bli-4, bre-3, catp-6, ccct-1, cept-1, chc-1, clh-5, cogc-1, cogc-4, cogc-5, copa-1, copb-1, copb-2, copd-1, copg-1,
coq-1, coq-8, cox-15, cpt-2, cra-1, csr-1, cul-3, cyld-1, ddl-3, dhhc-7, dyci-1, ears-1, eat-6, eef-2, eelo-2, ego-2, eif-2A, elo-1, elo-3, epg-3, erfa-3, erm-1, etfa-1, F44E7.4, F46B6.6,
farl-11, fars-1, fars-3, fbxl-3, fecl-1, fzo-1, gars-1, gly-3, gmps-1, gsy-1, hach-1, hmgr-1, hpo-13, hsp-1, hsp-6, hsp-60, hxk-2, iars-1, iars-2, ile-1, kars-1, kat-1, let-754, letm-1, lev-11,
mab-10, marc-6, mars-1, mdh-2, mek-2, men-1, mlc-1, mogs-1, mppb-1, mthf-1, mtrr-1, natc-1, npp-9, nra-2, nuo-4, nuo-5, odr-8, pad-1, pas-1, pgap-1, pgm-1, phb-1, phb-2, pifk-1A, pitr-1,
plst-1, pmr-1, ppgn-1, pph-5, ppm-2, prel-3, prmt-5, psme-4, qns-1, R06F6.8, rabx-5, rack-1, rde-12, rfgp-2, ric-7, rml-1, rpn-1, rpn-5, rps-4, rpt-1, sart-3, scpl-1, sec-16A.1, sec-31, skih-2,
spg-7, spl-1, sptl-1, T04A8.7, T05H10.1, T09F3.2, tars-1, tat-3, tat-5, tomm-40, tpi-1, trak-1, trpp-8, tsn-1, tufm-2, uba-1, uba-5, ufd-3, unc-60, vacl-14, vha-7, vps-35, vps-54, wars-1, xpo-3,
Y41D4A.4, Y54E10A.11, Y54E2A.4, ZK858.6, zyg-8

Set: regulation of organelle organization (GO:0033043)
